Organism: Caenorhabditis elegans
Source: WormEnrichr library GO Biological Process GeneRIF
Set type: genes linked to the term through PubMed papers that mention both

Genes (10):
xbp-1, daf-16, daf-2, mdt-15, skn-1, crh-1, lpr-1, scp-1, sur-7, ire-1

Set: sterol metabolic process (GO:0016125)
